GO term: visual perception
Species: Drosophila melanogaster
Database: Gene Ontology annotations
Description: The series of events required for an organism to receive a visual stimulus, convert it to a molecular signal, and recognize and characterize the signal. Visual stimuli are detected in the form of photons and are processed to form an image.
Identifier: GO:0007601
Synonyms: sense of sight; sensory visual perception; vision
Parent terms: is a sensory perception of light stimulus
Child terms with annotated genes: detection of light stimulus involved in visual perception (7)
Aspect: biological process
Evidence codes: IC inferred by curator; IEA electronic annotation; IMP mutant phenotype; TAS traceable author statement

Genes annotated directly (7):
- t (tan): involved in, IMP PMID:16299587
- sif (still life): involved in, IMP PMID:30290152
- lovit (loss of visual transmission): involved in, IMP PMID:31042461
- Crys (Crystallin): involved in, IC PMID:1400628
- ninaG (ninaG): involved in, IMP PMID:15640158
- CarT (Carcinine transporter): involved in, IMP PMID:26713872; IMP PMID:26923590
- nonA (no on or off transient A): involved in, TAS PMID:11092827; IMP PMID:1740687

Genes annotated directly: involved in, IEA (8):
- ninaE (neither inactivation nor afterpotential E)
- Rh3 (Rhodopsin 3)
- boss (bride of sevenless)
- Rh5 (Rhodopsin 5)
- Rh6 (Rhodopsin 6)
- Rh2 (Rhodopsin 2)
- Rh4 (Rhodopsin 4)
- Rh7 (Rhodopsin 7)

Further genes annotated to more specific terms (6):
cac, Fic, Fkbp59, trp, Trpgamma, trpl
